UDP-N-acetylglucosamine-dolichyl-phosphate N-acetylglucosaminephosphotransferase activity
Arabidopsis thaliana, Gene Ontology annotations

Catalysis of the reaction: UDP-N-acetyl-D-glucosamine + dolichyl phosphate = UMP + N-acetyl-D-glucosaminyl-diphosphodolichol.

Identifier: GO:0003975
Synonyms: UDP-N-acetylglucosamine-dolichyl-phosphate N-acetylglucosamine-1-phosphate transferase activity
Parent terms: is a phosphotransferase activity, for other substituted phosphate groups
Aspect: molecular function
Evidence codes: IBA biological aspect of ancestor; IEA electronic annotation; IMP mutant phenotype

Genes annotated directly (2):
- AT3G57220 (Glycosyl transferase family 4 protein): enables, IMP PMID:10517826; IEA; IBA
- GPT (UDP-glcnac-adolichol phosphate glcnac-1-p-transferase): enables, IMP PMID:10517826; IEA; IBA
